# THRB (thyroid hormone receptor beta)

Organism: Homo sapiens
Source: ChEA3 tissue library, adipose
Content: genes co-expressed with the factor in samples of this tissue

Co-expressed genes (300):
CCDC170, DAAM1, SLTM, MOB3B, POU2F1, ZNF662, NHLRC2, PRKN, KIF16B, HAUS3, HDAC9, OTUD7B, SNX1, GPLD1, CEP126, ICA1L, GNAQ, PPP1R9A, PATJ, ITSN1, PDE11A, FIGN, SORBS1, PER3, GHR,
SRSF4, MASP2, EPB41L2, SMARCA2, AR, FAM13A, WHAMMP2, ENTPD1, FREM1, AC013461.1, ENPP1, NOVA1, ATXN7, DYNC2I1, NTRK2, TNRC6C, APBB2, BCL2, ZNF704, CAMK1D, TRIM56, GALNT13, EFNA5, ARHGEF6, CADM2,
FILIP1, RPL32P3, VAMP2, PROSER1, HLF, KDM3B, NCOA1, ADAM22, TMEM144, KLHL3, CACHD1, SCYL3, SOX5, ACSS3, ABCD4, EZH1, WAC, GNAL, TACC1, ADNP, KLF8, RGS22, SESTD1, HYCC2, PREX2,
MARF1, ZNF366, CARD8, FOXP2, CPM, ZNF506, RPRD2, RBM41, PAN3, KAT6A, STARD9, RRAGD, MTURN, TACC2, FRY, GNAZ, DSC2, RMND5A, TRIM33, PER2, ARID4A, AFF1, C2CD2, IREB2, FMR1,
PHIP, TFDP2, ARHGAP21, ZNG1E, PARD3B, ARHGEF26, ZNF333, DNM3, MRTFB, GRK3, EFCAB14, ABLIM1, CEP43, RSKR, BHLHE41, WNK1, ITSN2, TSHZ2, CEP112, PTPN3, ABHD18, ZBTB20, SLAIN2, USP7, CLIP1,
MS4A2, RNF180, PRKAB1, ACVR2B, SCIN, EBF1, PPM1L, SH3D19, HIF3A, CPED1, RAB3C, FAXDC2, DCAF5, EIF4E3, LRRC8C, JHY, ESR1, REV1, TRIM38, ADRB1, ACVR1C, GOLGA1, STAT5B, RIC3, FOXJ3,
NCBP3, THSD7B, FLT1, PTPN21, KMT5B, GRIN2B, CELF2, OGA, SLC35A3, SHROOM4, KAT7, DDHD2, RAB30, PCM1, PIK3CB, EXOC6B, ERG, PARM1, GOLGA4, ZNF652, MYOM1, POGZ, SIK2, CSF2RA, COL25A1,
CDS2, KAT2B, ZMAT1, FGF12, MEOX2, KLHDC10, AFDN, POLI, ZNF546, KIAA1671, KLF11, MPHOSPH8, CLEC1A, RNF38, ZNF791, COBLL1, SLFN13, RNPC3, TTC7B, FAM76A, EIF4EBP2, FAM184A, MAPT, GAB2, SHE,
PLEKHH2, MTMR12, MTUS1, PXMP4, CNTNAP3, TENM1, PTPRM, KIN, ATP1B2, STX3, DENND11, PFKFB3, CSMD1, SPECC1, PPP1R12B, ANKRD40, RCOR3, CSDE1, FOXN3, ELK4, ANO3, GNAI1, PTGER3, SLITRK4, JADE1,
PCDHA13, DSG2, CEBPZOS, RAD54L2, ZNF836, AQP7, ZNF100, MAPRE2, ARHGEF28, MON1B, BICRAL, CEP68, APOOL, NSD3, DMRT2, ALDH2, EFCAB11, MARK1, DRC9, ANKHD1-EIF4EBP3, YPEL2, PARD6B, CFLAR, PIAS2, RNF144A,
ZNF789, NFIB, TMEM132C, HECW2, DOCK9, TNFRSF13C, PIAS1, KDM7A, QTMAN, PRKCH, HEPACAM, PRKAR2B, MYO5C, ARHGEF7, DNAAF9, DDR2, THAP5, TAB2, GYG2, KCNMB1, SP110, ZFPM2, RAPGEF2, SLC19A3, FAM110D,
PRRC2C, YTHDC1, STX7, GABRE, GPRASP1, HINFP, PHACTR4, C22orf39, GON4L, CRY2, IGF1, LTB4R, HLA-DQA1, ZNF273, NKTR, PPIAL4G, GLDN, MAOA, MAP7D3, RAB11FIP1, MFSD6, CHRDL1, PLEKHA3, SFI1, RBM25
